Organism: Homo sapiens
Source: miEAA, miRTarBase mature

microRNAs (61):
hsa-miR-6513-3p, hsa-miR-7515, hsa-miR-6821-3p, hsa-miR-6794-3p, hsa-miR-3155a, hsa-miR-182-5p, hsa-miR-183-5p, hsa-miR-4635, hsa-miR-1271-5p, hsa-miR-3154, hsa-miR-2278, hsa-miR-1178-3p, hsa-miR-3617-5p, hsa-miR-203b-3p, hsa-miR-5693, hsa-miR-3664-5p, hsa-miR-122-5p, hsa-miR-16-5p, hsa-miR-4274, hsa-miR-15a-5p, hsa-miR-3155b, hsa-miR-504-3p, hsa-miR-143-5p, hsa-miR-4680-5p, hsa-miR-3976,
hsa-miR-6499-3p, hsa-miR-6838-5p, hsa-miR-6849-3p, hsa-miR-4661-5p, hsa-miR-6131, hsa-miR-424-5p, hsa-miR-4639-3p, hsa-miR-497-5p, hsa-miR-1267, hsa-miR-484, hsa-miR-7-5p, hsa-miR-564, hsa-miR-593-5p, hsa-miR-3663-5p, hsa-miR-195-5p, hsa-miR-3652, hsa-miR-6790-3p, hsa-miR-3135b, hsa-miR-6079, hsa-miR-5698, hsa-miR-8079, hsa-miR-3934-3p, hsa-miR-96-5p, hsa-miR-7158-3p, hsa-miR-378a-5p,
hsa-miR-2355-5p, hsa-miR-6077, hsa-miR-376c-3p, hsa-miR-640, hsa-miR-4793-3p, hsa-miR-641, hsa-miR-367-5p, hsa-miR-4430, hsa-miR-15b-5p, hsa-miR-891a-3p, hsa-miR-1245a

microRNA set: ANKRD36
